Iritis
Homo sapiens, Human Phenotype Ontology gene annotations

Inflammation of the iris.

Identifier: HP:0001101
Synonyms: Inflammation of iris
Parent terms: is a Abnormality iris morphology

Genes with this phenotype in their diseases (2):
- NOD2 (nucleotide binding oligomerization domain containing 2): Blau syndrome (OMIM:186580, 3/11)
- HLA-B (major histocompatibility complex, class I, B): Reactive arthritis (ORPHA:29207, frequent)
